# FU97

Organism: Homo sapiens
Source: Harmonizome dataset CCLE Cell Line Gene CNV Profiles
Set type: cell line
Association: gene-cell line associations by copy number variation of gene across cell lines
Measurement: copy number variation by microarray

High copy number (1206):
MIR4632, RPAIN, KIAA2013, CFAP107, ZNF549, PRAMEF12, RNU6-48P, ATP2C2, NPPA, PLOD1, NUP88, MFN2, DHRS3, CLCN6, MTHFR, NPPA-AS1, TNFRSF8, AADACL4, AADACL3, TM4SF5, MIIP, NPPB, AGTRAP, ZNF594, TNFRSF1B,
RABEP1, SCIMP, LOC100130950, USP6, ERC1, PRAMEF11, DRAXIN, MAD2L2, FBXO2, FBXO6, DISP3, PRAMEF1, CES1, H6PD, SPSB1, MPV17L2, RAB3A, IFI30, PIK3R2, IQCN, LOC729966, PDE4C, MAST3, DFFA, ANGPTL7,
MTOR-AS1, CORT, CENPS-CORT, CENPS, UBIAD1, LZIC, NMNAT1, CTNNBIP1, PEX14, MTOR, SRM, EXOSC10, TARDBP, MASP2, CIROZ, CASZ1, RTN4RL1, HNRNPCL2, SCARF1, PRPF8, RILP, MIR22HG, TLCD2, MIR22, VPS13D,
DOC2B, TIMM22, MIR3183, LOC653486, RFLNB, LIAT1, ZDHHC11, FBXO44, SLC43A2, TMEM201, MIR3188, JUND, PRAMEF10, PRAMEF4, IL12RB1, RBP7, UBE4B, CLSTN1, PGD, SMYD4, RPA1, WDR81, SERPINF2, SERPINF1, SMG6,
HIC1, MIR212, MIR132, DPH1, OVCA2, KCNN1, ARRDC2, KIF1B, PITPNA, INPP5K, PITPNA-AS1, MYO1C, BHLHA9, LOC100506388, CRK, TRARG1, YWHAE, UGT2B15, ABR, PIK3CD-AS1, PIK3CD, LSM4, DBIL5P, MRM3, GEMIN4,
TLCD3A, LRRC25, MIR3189, GDF15, SSBP4, ISYNA1, SLC5A5, RPL18A, SNORA68, MAP1S, FCHO1, NWD1, TMEM38A, SMIM7, CHERP, CALR3, C19orf44, SLC35E1, CIB3, HSH2D, RAB8A, FAM32A, KLF2, AP1M1, SYCE1L,
SLC52A1, ZNF232, ZFP3, CCDC124, NXN, ZMYND15, OR10H5, OR10H1, NDUFB7, MIR639, DNAJB1, CLEC17A, TECR, GIPC1, PTGER1, UPF1, CERS1, GDF1, MIR4719, NXNL1, TMEM221, MVB12A, BST2, HAUS8, UCA1,
PLVAP, GTPBP3, ANO8, DDA1, MRPL34, PGLS, SLC27A1, UNC13A, NIBAN3, OCEL1, NR2F6, USE1, COLGALT1, ANKLE1, ABHD8, MYO9B, USHBP1, BABAM1, JAK3, CYP4F24P, INSL3, B3GNT3, F2RL3, SIN3B, CHST4,
ZNF19, MARVELD3, CMTR2, TAT, ZNF821, IST1, ATXN1L, SNORA70D, PHLPP2, DHODH, PKD1L3, PMFBP1, SNORD71, AP1G1, ZNF23, CALB2, MED11, ARRB2, PELP1, EPS15L1, LINC00661, OR10H4, CXCL16, PSMB6, PLD2,
GLTPD2, ENO3, INCA1, CAMTA2, SPAG7, KIF1C, SMTNL2, VMO1, RPH3AL, COPE, HOMER3, DDX49, SPNS3, OR7C1, PKN1, ZNF333, NUDT7, ADAMTS18, CRTC1, CRLF1, REX1BD, TMEM59L, COMP, KLHL26, CLEC18A,
FKBP8, PGPEP1, TPM4, OR10H3, OR10H2, LINC00905, CYP4F11, LOC649330, HNRNPCL1, TXNL4B, DHX38, HP, HPR, LOC100506172, HCCAT5, ZFHX3, C17orf107, CHRNE, GP1BA, PFN1, RNF167, SLC25A11, MYBBP1A, GGT6, CYP4F3,
SPNS2, MINK1, SAMD1, PRKACA, LOC113230, ADGRL1, OR7A17, ASF1B, LOC100507373, CYP4F2, SUGP2, FCSK, DDX19A, ST3GAL2, ADGRE5, LOC100506083, DDX19B, EXOSC6, AARS1, CYP4F8, RASAL3, GABARAPL2, TERF2IP, KARS1, GLG1,
OR7A5, OR7A10, ADAT1, ADGRE2, TMEM170A, CHST6, ZNF728, UBA52, KXD1, ELL, CFDP1, ZFP1, CTRB2, ZNF682, LDHD, CLEC3A, PSMD7, LPAR2, GMIP, ATP13A1, NDUFA13, YJEFN3, CILP2, TSSK6, PBX4,
ALOX15, RLN3, VAT1L, IL27RA, PALM3, WDR59, SLC25A42, ARMC6, CYP4F22, PGLYRP2, WIZ, MIR1470, AKAP8L, AKAP8, RFWD3, MLKL, FA2H, SLC25A33, CTRB1, BCAR1, ZNF737, ZNF90, ZNRF1, LINC00663, SMG1P7,
RFX1, DCAF15, PODNL1, CC2D1A, SNORD111, SNORD111B, COG4, MIR181D, MIR181C, MIR24-2, MIR27A, BRME1, NANOS3, MIR23AHG, MIR23A, C19orf53, MRI1, YJU2B, ZSWIM4, PRAMEF2, ZNF101, EPHX3, BRD4, TMEM161A, MTSS2,
MEF2B, BORCS8, VAC14-AS1, BORCS8-MEF2B, IL34, VAC14, MAU2, VPS53, ZNF98, ZNF714, ZNF626, ZNF430, ZNF85, MON1B, GOLGA2P9, CWF19L2, ZNF726, GATAD2A, NOTCH3, DDX39A, HAPLN4, TM6SF2, SUGP1, ZNF729, ADGRE3,
ZNF724, ZNF99, VAMP3, UTS2, PER3, MIR1270, ZNF506, ZNF826P, ZNF486, ZNF431, ZNF93, ZNF253, SF3B3, ZNF492, ZNF429, CNTNAP4, OR7C2, TEKTL1, SLC1A6, ACOT7, GPR153, HES3, RPL22, TNFRSF9, PARK7,
RNF207, ICMT, CHD5, ERRFI1, MIR1972-2, MIR1972-1, NR2C2AP, RFXANK, NCAN, HAVCR1P1, PDXDC2P-NPIPB14P, ZNF91, TMEM231, CASP14, RHEBL1, CACNB3, KMT2D, ZNF493, ZNF708, ZNF738, LINC00664, ZNF676, ZNF14, ZNF675, ZNF681,
CPAMD8, MIR34A, LOC641367, ZNF100, ZNF43, RPSA2, MED26, ZNF208, HES2, ESPN, MIR4252, KCNAB2, CHST5, ZNF254, NOL9, PLEKHG5, TAS1R1, TNFRSF25, THAP3, PHF13, ZBTB48, KLHL21, DNAJC11, HACL2, SYDE1,
OR1I1, GPR157, WNT1, WNT10B, DDN, PRKAG1, DDX23, ARF3, FKBP11, RND1, DRC2, MIR4701, ADCY6, SPMIP11, TAS2R30, ZNF433, ZNF763, ZNF878, ZNF700, ZNF844, ZNF439, ZNF69, ZNF625, ZNF136, PLEKHG1,
SLC2A5, SLC2A7, SLC45A1, TAS2R42, CA6, WFDC8, ZNF788P, ZNF20, ZNF625-ZNF20, WFDC6, SPINT3, EPPIN, EPPIN-WFDC6, ZNF441, ZNF491, ZNF440, ZNF44, LINC01281, DYNLT3, XK, CYBB, FAM47C, DUSP21, ZNF709, WFDC3,
ZSWIM1, SPATA25, NEURL2, MAGEB16, DNTTIP1, TMEM47, WFDC9, WFDC10A, WFDC11, UBE2C, ZSWIM3, TNNC2, ZNF799, PLTP, CTSA, PCIF1, ACOT8, SNX21, WFDC10B, WFDC13, FAM47A, ZNF442, ZNF563, CCNT1, SNORA2C,
KANSL2, SNORA2A, SNORA2B, MIR1291, WFDC2, FAM47B, CFAP47, IGSF6, METTL9, NPHP4, OTC, DIPK2B, CYP4F12, ZNF443, LALBA, OR8S1, ANP32D, LYLDT1, SLC35H1, CDH22, MMP9, PPP1R2C, ZNF334, ZNF663P, OCSTAMP,
ELMO2, MKRN7P, SYS1-DBNDD2, CD40, DBNDD2, SYS1, TP53TG5, PIGT, MID1IP1, KANSL1, SPINT4, IRX3, SLC13A3, TP53RK, SLC2A10, SRPX, GPR34, GPR82, RPGR, KRABD4, MAOB, NDP, FUNDC1, MAOA, NYX,
MATN4, RBPJL, SDC4, ZNF335, CDR2, ZNF257, OSER1-DT, JPH2, OSER1, ENO1-AS1, ENO1, PDZD9, UQCRC2, UGT2B28, IRX6, R3HDML, POU6F2, MMP2, LPCAT2, CAPNS2, ABI3BP, STK4-DT, TOMM34, YWHAB, PABPC1L,
CASC16, LANCL3, H2AP, LOC100132831, USP9X, DDX3X, CASK, LOC643802, ZNF641, SYP, SLC38A5, GPKOW, PRAF2, WDR45, PORCN, FTSJ1, NUDT11, PLP2, PRICKLE3, TFE3, CCDC120, GRIPAP1, KCND1, OTUD5, MAGED1,
SALL1, AKTIP, RIMS4, KCNK15, CCN5, ZKSCAN2, SLC12A5, IRX5, CRNDE, LSG1, FAM43A, MOSMO, VWA3A, EEF2K, XXYLT1, SHCBP1, CNEP1R1, HEATR3, GDAP1L1, CYLD, NOD2, H1-7, SNX20, RPGRIP1L, FITM2,
ADA, PKIG, SPATA31C1, LINC01260, SLPI, XAGE5, MIR3646, SLC6A2, CES1P2, LINC00919, LINC02911, WFDC5, KCNS1, STK4, CBLN1, C16orf78, TTPAL, SERINC3, TOX3, CHST7, BCOR, MPC1L, MED14, ATP6AP2, CXorf38,
ZNF674-AS1, UXT, UXT-AS1, CXXC1P1, EFHC2, GAGE12C, EBP, GAGE1, GAGE5, GAGE4, GAGE6, WDR13, GAGE13, GAGE8, PAGE1, GLOD5, TBC1D25, FOXP3, PPP1R3F, GAGE7, WAS, DGKK, NUDT10, GAGE12H, GAGE12I,
GAGE12J, GAGE12B, GAGE12D, GAGE12E, GAGE12F, GAGE12G, RBM3, PQBP1, SUV39H1, GAGE2D, TIMM17B, ERAS, GAGE2E, GAGE2A, GAGE2B, GAGE2C, PIM2, SLC35A2, PCSK1N, MAGIX, BMP15, GSPT2, HNF4A, ATP13A3, GP5,
ATP13A3-DT, CPN2, LRRC15, LINC00887, NETO2, HES1, LOC554206, AQP8, LCMT1-AS2, LCMT1, NCOA5, WFDC12, PI3, SEMG2, SEMG1, LOC100507391, MGC2889, PLAAT1, ATP13A5, OTOA, DNAJA2, CCDC184, OR10AD1, NKD1, SPANXN5,
FTO, CAMTA1, CHP2, NR0B1, ERN2, PLK1, DCTN5, UBFD1, NDUFAB1, PALB2, SLC9A7, RP2, LINC01545, KDM6A, PRRG1, CFP, ZNF674, ELK1, HDAC6, SSX5, CCNB3, AKAP4, GATA1, CCDC22, ZNF182,
ZNF81, GNAO1-AS1, LOC283856, CELA3A, ARHGAP17, RRN3P1, GLOD4, MYLK3, VPS35, ORC6, TENT4B, HDIP1, GPT2, LOC647323, DPPA2P3, N4BP1, PFKM, ASB8, TMEM44-AS1, TMEM44, XAGE3, MIR3616, AHCTF1, RBBP6, EARS2,
GGA2, ZNF423, ABCC12, MAGEB2, MAGEB3, MAGEB1, MAGEB4, USP31, HS3ST2, ZNF41, TIMP1, MIR4769, ARAF, PAGE4, CACNA1F, SHROOM4, TOX2, CACNG3, MIR3935, CPNE2, CETP, NLRC5, SCNN1B, SSX3, SSX1,
TNRC6A, SLC5A11, HERPUD1, ADCY7, BRD7, ABCC11, ACAP2, SLC12A3, LINC00273, MIR138-2, MIR548F5, COG7, GTF3C1, IL21R-AS1, IL4R, PCED1B-AS1, PCED1B, CHD9, OPA1-AS1, TASL, GK, SCNN1G, JADE3, RGN, CES5A,
SYN1, ZNF157, SNORA11C, MIR502, MIR188, MIR501, MIR532, MIR362, MIR500A, MIR500B, MIR660, USP27X-DT, USP27X, ZNF630, ITFG1, ZNF267, ARMC5, ZNF843, COX6A2, ITGAD, TGFB1I1, SLC5A2, COQ9, POLR2C, DOK4,
MT1F, MT1B, KIFC3, MT1X, MT1H, MT1G, MT1IP, LONP2, CCDC102A, SIAH1, LOC100507577, CLEC18B, CCL17, CIAPIN1, CCL22, CX3CL1, FAM9A, LOC100288814, NUP93, POLR3E, MRC1, SMC1A, RIBC1, HSD17B10, KDM5C,
TSPYL2, GPR173, SSX8P, SSX7, PPP4R3C, OPA1, FLJ21408, IL21R, MIR4698, GXYLT1, TAB3, MT3, MT4, UBA1, INE1, USP11, CDK16, RBM10, NDUFB11, AMFR, NUDT21, OGFOD1, BBS2, MT2A, MT1L,
MT1M, MT1E, MT1A, MT1DP, MT1JP, SPMIP8, CLCN5, ADGRG5, TBX21, AHSP, YBX3P1, RUSF1, ITGAX, ITGAM, KATNB1, PSME3IP1, BCKDK, PYDC1, PRSS8, PYCARD, FUS, PRSS36, KAT8, TRIM72, USB1,
ZNF319, MMP15, ANKRD26P1, CFAP263, CFAP20, SHROOM2, HS3ST4, KRABD5, CLUHP3, SENP1, IQSEC2, TMEM106C, VENTXP1, ARL2BP, KDM8, NSMCE1, RSPRY1, SLC38A4, MIR221, MIR222, LINC00938, GNAO1, DRC7, CNGB1, GSG1L,
PRSS53, ZNF646, VKORC1, ZNF668, FAM9B, VCX3B, ANOS1, PRSS54, SETD6, NDRG4, GINS3, CSNK2A2, SNORA50A, SNORA46, ZCRB1, MIRLET7F2, MIR98, COL2A1, RACGAP1P1, DBX2, DCAF8L2, MAGEB10, SLC38A7, CELA3B, PLLP,
AMIGO2, CCDC7, FTHL17, LOC100862671, TSPAN7, SEPTIN14P20, CHIA, PLEKHA8P1, ADGRG3, ADGRG1, SP6, SCRN2, LRRC46, MRPL10, OSBPL7, PRKCB, PDZRN4, GOT2, ATP13A4, GPR143, CLCN4, MIR3182, ENDOU, RPAP3, PPHLN1,
PRICKLE1, FGGY, TSEN34, LOC100131496, SLC48A1, VCX2, MAGEB18, MAGEB6, STX4, YAF2, DCAF8L1, XPO6, CNOT1, VDR, SLC38A2, DYNLRB2, LRRK2, IL27, CLN3, APOBR, C16orf82, SLC7A5P1, NUPR1, SGF29, SULT1A2,
RAPGEF3, SLC38A1, HDAC7, SPN, QPRT, NELL2, MIR651, SCAF11, HCCS, NPIPB5, AMELX, WWC3, LINC00494, TBL1X, CTF1, FBXL19-AS1, BCL7C, MIR762, MIR4519, RRN3P3, SMG1P1, ARID2, APOOP5, MIR1203, SNX11,
HSD3B7, STX1B, ORAI3, SETD1A, HSBP1, FBXL19, SLC2A13, LOC730183, SBK1, PHKG2, RNF40, CFAP119, ZNF629, HSDL1, DNAAF1, RRN3P2, OSGIN1, ANO6, SSX6P, HSD17B2, CORO1A, LOC613037, C16orf54, ZG16, OTOAP1,
CSE1L, LOC100129617, TWF1, NFATC2IP, MIR4517, KIF22, MAZ, PRRT2, PNPO, PRR15L, CDK5RAP3, SP2, SNTB2, MIR152, COPZ2, IRAK4, PUS7L, MSL3, RPS9, KIF21A, MIR4767, HYDIN, TAOK2, TMEM219, TLCD3B,
FIMP1, ALDOA, DOC2A, HIRIP3, INO80E, REDIC1, WFDC1, FBRS, SULT1A1, ABCD2, SNORA30, SRCAP, KCNG4, ZMYND8, TAF1C, MBTPS1, NECAB2, MPHOSPH6, ADAD2, SNORD12C, SNORD12B, ZFAS1, SNORD12, DDX27, ZNFX1,
STAU1, RERE, SDR42E1, CD19, RABEP2, TUFM, MIR4721, ZP2, LDAF1, UTP4, SPNS1, LAT, CDIPTOSP, CDIPT, PAGR1, MVP, SEZ6L2, ASPHD1, VPS4A, TMED6, NIP7, COG8, PDF, TMEM117, MIR140,
CBX1, NFE2L1, NCOA3, EYA2, UBE2MP1, PREX1

Low copy number (569):
ZNF664, RFLNA, SCARB1, CCDC92, DNAH10, LLGL1, SMCR8, TVP23B, FLII, MIR33B, ALKBH5, FBXW10, MIEF2, SREBF1, ATPAF2, SMCR5, TBC1D28, FOXO3B, ZNF286B, SACK1G, MAPK7, TOM1L2, B9D1, MFAP4, EPN2-IT1,
RNF112, MIR1180, EVPLL, SLC5A10, CDC123, PLD6, COPS3, MED9, RASD1, NADK2, FOXK2, PCCB, NCOR2, CDRT7, ATOH1, MEIS3P1, TBC1D26, CDRT15P2, ZSWIM7, MIR4731, ADORA2B, CDRT4, WDR45B, FN3KRP, FN3K,
ZNF407, TOP3A, KEAP1, EPN2-AS1, ZNF664-RFLNA, SHMT1, DRC3, DRG2, TRIM16L, ONECUT1, MYO15A, BSPH1, FLCN, MPRIP, NARF, KRT17P5, MIR1288, UBB, SNORD65, SNORD49A, SNORD49B, TRPV2, CENPV, ZNF287, ZNF624,
PIGL, SNHG29, NCOR1, TTC19, TVP23C, FAM106C, CCDC144A, GLRA1, RAB40B, TBCD, ZNF750, EPN2, LAMC3, ARHGEF10L, GID4, PRPSAP2, CCDC141, MPP7, CYBC1, HEXD, RMND5A, RNF103-CHMP3, LRRC75A, PCOLCE-AS1, LRCH4,
SAP25, FBXO24, SMAD2, PMP22, METRNL, QTGAL, AGFG2, EIF5AL1, SHISA6, LRCH1, ANKRD20A4P, TEKT3, DNAH9, NT5M, HECW1, RAI1, FBXW10B, GABRB3, RPP25L, SIGMAR1, TNFRSF13B, ZNF18, GRAP, LOC100132352, POLR2J2,
UPK3BL1, POLR2J3, SPDYE2, SPDYE2B, RASA4, PCNX2, TVP23C-CDRT4, MIDEAS, PTGER4P2-CDK2AP2P2, DCTN3, ARID3C, ZNF286A, BRI3BP, GLIS1, MID2, GSTA1, CIB2, FAM27B, LOC440896, BCAT1, PRKCG, AQP7P1, ZNF833P, ZNF823, MAP2K4,
ZNF627, FOXD4L6, ZNG1F, PGM5P2, MIR105-2, MIR105-1, MIR767, MECP2, ACP5, ZNF653, ODAD3, PRKCSH, ELAVL3, ELOF1, CNN1, ECSIT, RGL3, EPOR, SWSAP1, INHBA-AS1, TIMM29, YIPF2, TMED1, MIR199A1, PLPPR2,
RAB3D, TMEM205, ANGPTL8, CRAT, PRR5-ARHGAP8, GABRQ, MIR3202-2, MIR3202-1, MIR718, IRAK1, L1CAM, PEMT, CDKN2D, MIR1238, KRI1, ATG4D, S1PR5, MIR638, HOMER2, C19orf38, CARM1, CELF2, CCDC159, KANK2, PTPA,
LY6D, AP1M2, QTRT1, SLC44A2, ZNF275, MAGEA1, BGN, TMEM187, RPL10, SNORA70, SLC10A3, ATP6AP1, FAM50A, GDI1, DNASE1L1, PLXNA3, LAGE3, TAFAZZIN, BRCC3, MTCP1, FUNDC2, CMC4, RAB39B, LYNX1, MIR4748,
TSPAN16, SPC24, DOCK6, CLIC2, MIR4728, MIEN1, STARD3, PNMT, TCAP, PGAP3, DMBT1, CETN2, ANKRD20A1, ILF3-DT, RABGAP1L, MAGEA3, SSR4, HCFC1, PDZD4, NAA10, RENBP, AVPR2, ARHGAP4, CTAG2, SMIM9,
NEUROD2, PPP1R1B, DNM2, MIR452, MAGEA4, GRB7, MAGEA10, MAGEA12, ZFP92, DUSP9, OPN1LW, SRPK3, IDH3G, PLXNB3, PNCK, BCAP31, ABCD1, FAM3A, G6PD, IKBKG, SNORA36A, MIR664B, SNORA56, SLC6A8, WDR7,
GAREM1, ILF3, MAGEA5P, LOC100533997, TREX2, CCNQ, DKC1, ZPBP2, CDK12, DMAP1, GSDMB, GABRE, IKZF3, LRRC52, MED8, MPL, ELOVL1, CDC20, HYI, CSAG1, EMD, TEX28, TKTL1, F8, GAB3,
TMEM125, EBNA1BP2, CFAP144, C1orf210, CFAP57, TIE1, SLC6A9, CCDC24, PSD3, MIR5584, ORMDL3, OPN1MW, OPN1MW2, LOC400794, SZT2, GRAPL, MIR4322, EIF3G, S1PR2, DNMT1, SNORD105B, SNORD105, P2RY11, SHFL, MPP1,
NKAIN3, SLC2A1-DT, IGFBP4, LRRC3C, KRT25, KRT26, KRT27, GSDMA, GJD3, CSF3, PSMD3, SMARCE1, KRT222, MED1, KLF17, MAGEA8, B4GALT2, ATP2B3, RDH8, VBP1, ARTN, FATE1, SLC2A1, ATP6V0B, MTMR1,
MTM1, KDM4A-AS1, KDM4A, TNS4, CCR7, MIR2114, NR1D1, EOLA2-DT, KRT34, MIR1181, PPAN-P2RY11, PPAN, C3P1, TYK2, CDC37, DPH2, PDE4A, IDS, CNGA2, MIR4330, VMA21, GPR50, HMGB3, KRTAP9-9, KRT24,
THRA, CDC6, MED24, RARA, TOP2A, FBXL20, EOLA1-DT, EOLA1, EOLA2, RAPGEFL1, ZNF414, PRAM1, MAGEA6, ADAMTS10, HAUS7, MRPL4, FGF7P6, UBL4A, ICAM1, COL5A3, ANGPTL6, ZGLP1, FDX2, RAVER1, RNF169,
OR7G3, OR7G1, MBD3L1, FBXL12, ZNF846, ZNF812P, MUC16, ZNF559, ZNF699, OR7E24, ZNF559-ZNF177, ZNF177, OR7D4, UBL5, PIN1, ZNF561-AS1, ZNF561, ZNF562, ZNF266, OR7D2, OR7G2, OR1M1, ZNF426, RPS28, NDUFA7,
ST3GAL3, USP32P1, CD99L2, ZNF558, ACTL9, OR2Z1, CD320, KRTAP9-2, KDM4B, FRMD4A, IPO13, KRTAP9-4, SLITRK4, WIPF2, MSL1, CASC3, FMR1-AS1, FMR1, CERS4, MARCHF2, RAB11B, MIR4999, RAB11B-AS1, ANGPTL4, HNRNPM,
ICAM4, ICAM5, ZNF121, ZNF560, SPANXB1, DLGAP3, PTPRF, KRTAP17-1, KRTAP16-1, MAGEA11, TMEM185A, ZNF449, SMIM10L2A, INTS6L, ARHGEF6, HTATSF1, MIR934, CD40LG, BRS3, FHL1, MAP7D3, SNORD61, FMR1NB, ADGRG4, KRTAP9-8,
KANK3, MYO1F, XRRA1, ICAM3, OLFM2, PASD1, PRRG3, LDOC1, SPANXC, MAGEC3, ERI3, ZMYM1, KRT33A, RNF220, ADPRS, COL8A2, UBE2NL, LINC00892, GPR101, MMGT1, SLC9A6, RBMX, MAGEC2, SFPQ, CES1P1,
SLIT3, GJA4, GJB3, GJB4, GJB5, ZMYM6, C1orf216, CLSPN, SMIM12, NCDN, CDR1, LINC00632, SOX3, SPANXN4, CLEC4G, TEKT2, SLITRK2, ETDB, ZNF75D, CT45A6, NSDHL, CD209, CLEC4GP1, VIRMA, LOC653160,
TMEM35B, TFAP2E, PSMB2, MAGEC1, KRTAP9-3, FCER2, MCEMP1, TRAPPC5, AGO1, ZC4H2, FRMD8P1, LAS1L, SPANXN3, MIR424, MIR503HG, MIR503, MIR450A1, MIR542, MIR450A2, MIR450B, PLAC1, LINC00629, CT55, SMIM10L2B, VGLL1,
SAGE1, SRD5A1P1, ZIC3, FGF13, MIR548I4, UPRT, PNMA5, PET100, RETN, PCP2, STXBP2, MIR890, MIR891B, MIR888, XAB2, TRAPPC3, CLEC4M, KRT33B, DLEU2L
